Organism: Homo sapiens
Source: miEAA, NPInter mature

microRNAs (17):
hsa-miR-193b-3p hsa-miR-204-3p hsa-miR-211-3p hsa-miR-2115-3p hsa-miR-214-3p hsa-miR-2861 hsa-miR-3194-5p hsa-miR-324-3p hsa-miR-425-3p hsa-miR-4327 hsa-miR-491-3p hsa-miR-512-3p hsa-miR-532-3p hsa-miR-613 hsa-miR-615-3p hsa-miR-662 hsa-miR-671-3p

microRNA set: PRICKLE4
